Organism: Homo sapiens
Source: DisGeNET, all sources
Class: Finding

Score 0.1 to 0.3 (7):
ERCC8, LOXL1, MPV17, AAAS, SYNGAP1, SIN3A, GATAD2B

Disease: Anisocoria
UMLS: C0003079
